Gene list: PMC5002299-MI2016-3481371.nxml--DUB ZUP1
Species: Homo sapiens
Database: Enrichr library Rummagene transcription factors
Study: PMC5002299
Set type: gene sets mined from supplementary tables of open-access papers
Resource: https://rummagene.com/

Genes (16):
BRCC3, CYLD, MYSM1, NOD2, OTULIN, TNFAIP3, USP10, USP15, USP18, USP20, USP21, USP25, USP31, USP4, USP41P, USP7
